Organism: Homo sapiens
Source: Harmonizome dataset InterPro Predicted Protein Domain Annotations
Set type: protein domain
Association: protein-protein domain associations by sequence similarity to domain signatures
Measurement: association by computational motif search

Genes (9):
SPANXA1, SPANXB1, SPANXC, SPANXD, SPANXN1, SPANXN2, SPANXN3, SPANXN4, SPANXN5

Gene list: SPANX family protein
Link: https://www.ebi.ac.uk/interpro/entry/IPR010007
